Cobalt
Homo sapiens, Harmonizome dataset HMDB Metabolites of Enzymes

A cobalt group element atom that has formula Co. (Chemical Entities of Biological Interest Ontology, CHEBI_27638)

Link: http://www.hmdb.ca/metabolites/HMDB00608
Set type: metabolite
Association: protein-metabolite associations by manual literature curation
Measurement: association by literature curation

Genes (27):
CBLIF CHPF CHSY1 CHSY3 CPM CUBN D2HGDH ENPP2 FHIT FOLH1 MAT1A MAT2A MBTPS1 METAP1 METAP1D METAP2 MIPEP MMACHC MMUT MTR NUDT16 PDE5A TCN1 TCN2 XPNPEP1
XPNPEP2 XPNPEP3
